familial atrial fibrillation
Xenopus laevis, Alliance of Genome Resources disease annotations

An atrial fibrillation that has material basis in autosomal dominant inheritance of the familial atrial fibrillation (ATFB) genes.

Identifier: DOID:0050650
Synonyms: ATFB; familial atrial fibrillations
Parent terms: is a atrial fibrillation
Child terms with annotated genes: Brugada syndrome 7 (2)
Evidence codes: IEA electronic annotation

Associated genes (25):
- gata5.L (GATA binding protein 5 L homeolog): implicated via orthology, IEA based on GATA5 (Hsa)
- gata5.S (GATA binding protein 5 S homeolog): implicated via orthology, IEA based on GATA5 (Hsa)
- gja5.L (gap junction protein alpha 5 L homeolog): implicated via orthology, IEA based on GJA5 (Hsa)
- gja5.S (gap junction protein alpha 5 S homeolog): implicated via orthology, IEA based on GJA5 (Hsa)
- kcna5.L (potassium channel, voltage gated shaker related subfamily A, member 5 L homeolog): implicated via orthology, IEA based on KCNA5 (Hsa)
- kcna5.S (potassium channel, voltage gated shaker related subfamily A, member 5 S homeolog): implicated via orthology, IEA based on KCNA5 (Hsa)
- kcne2.L (potassium channel, voltage gated subfamily E regulatory beta subunit 2 L homeolog): implicated via orthology, IEA based on KCNE2 (Hsa)
- kcnj2.L (potassium inwardly rectifying channel subfamily J member 2 L homeolog): implicated via orthology, IEA based on KCNJ2 (Hsa)
- kcnj2.S (potassium inwardly rectifying channel subfamily J member 2 S homeolog): implicated via orthology, IEA based on KCNJ2 (Hsa)
- kcnq1.L (potassium channel, voltage gated KQT-like subfamily Q, member 1 L homeolog): implicated via orthology, IEA based on KCNQ1 (Hsa)
- kcnq1.S (potassium channel, voltage gated KQT-like subfamily Q, member 1 S homeolog): implicated via orthology, IEA based on KCNQ1 (Hsa)
- myl4.L (myosin light chain 4 L homeolog): implicated via orthology, IEA based on MYL4 (Hsa)
- myl4.S (myosin light chain 4 S homeolog): implicated via orthology, IEA based on MYL4 (Hsa)
- nkx2-6.L (NK2 homeobox 6 L homeolog): implicated via orthology, IEA based on NKX2-6 (Hsa)
- nkx2-6.S (NK2 homeobox 6 S homeolog): implicated via orthology, IEA based on NKX2-6 (Hsa)
- nppa.L (natriuretic peptide A L homeolog): implicated via orthology, IEA based on NPPA (Hsa)
- nppa.S (natriuretic peptide A S homeolog): implicated via orthology, IEA based on NPPA (Hsa)
- nup155.L (nucleoporin 155kDa L homeolog): implicated via orthology, IEA based on NUP155 (Hsa)
- scn1b.L (sodium channel, voltage gated, type I beta subunit L homeolog): implicated via orthology, IEA based on SCN1B (Hsa)
- scn1b.S (sodium channel, voltage gated, type I beta subunit S homeolog): implicated via orthology, IEA based on SCN1B (Hsa)
- scn2b.L (sodium voltage-gated channel beta subunit 2 L homeolog): implicated via orthology, IEA based on SCN2B (Hsa)
- scn5a.L (sodium channel, voltage gated, type V alpha subunit L homeolog): implicated via orthology, IEA based on SCN5A (Hsa)
- scn5a.S (sodium channel, voltage gated, type V alpha subunit S homeolog): implicated via orthology, IEA based on SCN5A (Hsa)
- zfhx3.L (zinc finger homeobox 3 L homeolog): implicated via orthology, IEA based on ZFHX3 (Hsa)
- zfhx3.S (zinc finger homeobox 3 S homeolog): implicated via orthology, IEA based on ZFHX3 (Hsa)

Further genes annotated to more specific terms (2):
- scn3b.L (sodium channel, voltage gated, type III beta subunit L homeolog)
- scn3b.S (sodium channel, voltage gated, type III beta subunit S homeolog)
